Gene list: GMP metabolic process
Species: Homo sapiens
Database: Harmonizome dataset GO Biological Process Annotations 2025
Description: The chemical reactions and pathways involving GMP, guanosine monophosphate. (Gene Ontology, GO_0046037)
Link: http://amigo.geneontology.org/amigo/term/GO:0046037
Set type: biological process
Association: gene-biological process associations from curated gene annotations
Measurement: association by literature curation

Genes (9):
ATIC, GART, GMPR2, GMPS, HPRT1, NT5C2, PAICS, PFAS, PRTFDC1
